Organism: Homo sapiens
Source: ChEA3 tissue library, prostate
Content: genes co-expressed with the factor in samples of this tissue

Co-expressed genes (300):
ZSWIM3, ZNF79, RNF113A, CDK4, ZBTB9, ALKBH1, SDHAF1, DDX28, MRPL49, MRM2, PDCD2L, CHCHD2, ZNF581, DOLPP1, RAE1, DUS2, CFAP20, POLR2C, MRPL58, GPKOW, DPP3, SNX12, KCTD5, KANSL2, MRPL28,
RPS5, HPS6, SMG8, UQCC4, LANCL2, CSTF2, GMPR2, UBL4A, AAR2, GSS, FKBPL, KARS1, EMC8, MRPL11, SYS1, BABAM1, PSMB5, CIAPIN1, TACO1, PRMT5, MAD2L1BP, FAM220A, WDR46, PELO, ULBP2,
CNOT9, CTD-3138B18.4, NDUFA8, HCCS, PSMG3, GID8, COA4, PSMC4, ZNF304, SLC25A3, FASTKD5, PET117, NOSIP, GLE1, RNF34, SDF2, CCNE1, PEX12, PPP1CA, SLC35A2, GOT2, TMEM203, ALDH18A1, MRPL10, DCTPP1,
PARD6A, MED27, VPS25, RPUSD2, NXT1, JPT2, DDX49, MRPL17, TTI2, PSMD8, TMEM250, JPT1, PYM1, ZNF319, ZNF324B, TMX2, YIF1A, H2BC12L, ZNHIT2, SNX11, BUD13, SLC10A3, GLA, AK8, TRIAP1,
C11orf98, TSFM, ZMYND19, NSDHL, AIP, POFUT1, DOLK, RBM4, TOMM34, TMED1, YKT6, IPPK, UNG, CCNQ, COX10, TMEM208, COLGALT1, CCT2, ALAS1, TXNL4B, CLPB, R3HCC1, METTL1, NAIF1, FADD,
NAA10, MTA2, ZBTB6, REXO4, PSMA7, EMC9, MRPL21, SNRNP25, EMC7, RPL6, FDXR, STIP1, FAM241B, HAUS4, TCFL5, B4GAT1, MRPS16, USP39, CCT7, TSEN34, ACTR5, HSD17B10, NDUFB11, CDK5, LAGE3,
RPP25L, DPCD, AIMP2, NPBWR1, COX8A, KIFBP, MRM3, KDM4D, SIRT4, NSMCE3, MRPL38, PIERCE1, THAP11, DDX31, ZCCHC3, POLD2, SLC25A5, ZNF232, SAE1, FAU, RARS1, TALDO1, MKS1, TRIM32, CPSF3,
SURF1, RTCB, TOMM22, PPIA, NT5C3B, RAB35, MRPS18A, PPA1, MTCH2, PSMA4, YJU2, TMEM126A, YARS2, KBTBD4, POLR1E, ZNF622, PIGU, TPI1, UCK1, SLC39A3, ARPIN-AP3S2, CLP1, PHB1, SAC3D1, LCMT1,
PHF5A, EFTUD2, EMC6, EIPR1, RPS10, OLA1, PSMD3, WDR5, RFXANK, SLC61A1, POLR2G, ZNF823, FARSA, RP11-436J20.1, CNN2P4, BCAP31, ZDHHC4, PSMG1, IMP3, YTHDF1, UBE2L3, RAB5IF, FAF2, NDUFS3, COQ9,
PSMD10, GET3, NAXE, COX6A1, AHSA1, AEN, RNASEH2A, NAT14, COMMD5, COX4I1, ELP3, NOP2, PPP6C, TBL2, TIMM9, PHF23, MRPS17, POLE3, SF3B3, TIMM23, COPS3, PSMB6, RP11-111K18.1, PUDP, RAMAC,
COPRS, GTF2E1, DCPS, STYXL1, DCUN1D5, BNIP1, PJA1, PRKAG1, BAK1, SRSF9, UBB, EIF4A1, ZKSCAN4, ZNF408, SWI5, POP7, GNPDA1, ZNF132, PTDSS1, TP53RK, MRPS12, VBP1, RPL35, TMEM185B, KHDC1L,
COG4, AFG2B, GARIN5A, NUDT16L1, ETV2, CBX8, PDRG1, PSMC3, ADRM1, SURF4, TSR2, NPM3, RPS19BP1, PDZD11, EBP, POLR2I, WRAP53, MRPL54, MCM2, FBXW9, COX5A, AHCY, UTP18, VDAC2, ALG1

Transcription factor: ZNF416 (zinc finger protein 416)
